# isocitrate metabolic process

Organism: Candida parapsilosis CDC317
Source: Gene Ontology annotations
Aspect: biological process
Evidence codes: IEA electronic annotation

The chemical reactions and pathways involving isocitrate, the anion of isocitric acid, 1-hydroxy-1,2,3-propanetricarboxylic acid. Isocitrate is an important intermediate in the TCA cycle and the glycoxylate cycle.

Genes annotated directly (1):
- IDP1 (isocitrate dehydrogenase (NADP(+))): acts upstream of or within, IEA

Identifier: GO:0006102
Synonyms: isocitrate metabolism
Parent terms: is a tricarboxylic acid metabolic process; is a secondary alcohol metabolic process
